Organism: Sus scrofa
Source: miEAA, miRBase Seed family mature

microRNAs (1):
ssc-miR-9809-3p

microRNA set: GACUUUU
